# supramolecular fiber (GO:0099512)

Organism: Mus musculus
Source: miEAA, GO Annotations indirect mature

microRNAs (3):
mmu-miR-21a-3p, mmu-miR-7a-1-3p, mmu-miR-7a-2-3p
